Organism: Mus musculus
Source: MSigDB 2026.2.Mm, Mammalian Phenotype Ontology

Members (12):
Fgfr1, Zeb1, Gsc, Dlx2, Foxi3, Foxf2, Dlx5, Prrx1, Bmp7, Mn1, Foxc2, Otx2

Set: MP_ABNORMAL_PTERYGOID_BONE_MORPHOLOGY
any structural anomaly of the bone region which corresponds to the inner plate of the pterygoid process of the mammalian skull
Exact source: MP:0004453
